Organism: Bos taurus
Source: Gene Ontology annotations
Aspect: molecular function
Evidence codes: IBA biological aspect of ancestor; IEA electronic annotation; ISS sequence or structural similarity

Genes annotated directly (1):
- AHCY: enables, IEA; ISS; IBA

Shown not to apply (1):
- AHCYL2: enables, IBA

GO term: adenosylhomocysteinase activity
Catalysis of the reaction: S-adenosyl-L-homocysteine + H2O = adenosine + L-homocysteine.
Identifier: GO:0004013
Parent terms: is a hydrolase activity, acting on carbon-sulfur bonds
